resistance to chemicals: decreased (fluphenazine)
Nakaseomyces glabratus CBS 138, Candida Genome Database phenotype annotations

Parent terms: is a resistance to chemicals: decreased

Genes whose perturbation gives this phenotype (3):
- ERG6 (sterol 24-C-methyltransferase): null, haploid, classical genetics PMID:36047961
- CNA1: null, haploid, classical genetics PMID:39555934
- PDR1 (drug-responsive transcription factor PDR1): null, haploid, classical genetics PMID:39555934
